GO term: purine nucleoside transmembrane transport
Species: Gallus gallus
Database: Gene Ontology annotations
Description: The process in which a purine nucleoside is transported across a membrane. A purine nucleoside is a purine base covalently bonded to a ribose or deoxyribose sugar.
Identifier: GO:0015860
Synonyms: purine nucleoside membrane transport
Parent terms: is a purine-containing compound transmembrane transport; is a nucleoside transmembrane transport
Aspect: biological process
Evidence codes: IBA biological aspect of ancestor; IEA electronic annotation

Genes annotated directly (3):
- SLC29A1 (solute carrier family 29 member 1): involved in, IEA
- SLC25A26 (solute carrier family 25 member 26): involved in, IEA
- SLC28A3 (solute carrier family 28 member 3): involved in, IBA
